Disease: combined oxidative phosphorylation deficiency 1
Species: Homo sapiens
Database: Alliance of Genome Resources disease annotations
Description: A combined oxidative phosphorylation deficiency that has material basis in homozygous or compound heterozygous mutation in the GFM1 gene on chromosome 3q25.32.
Identifier: DOID:0111474
Synonyms: COXPD1; early fatal progressive hepatoencephalopathy; GFM1-RELATED CONDITION; hepatoencephalopathy due to combined oxidative phosphorylation defect type 1; hepatoencephalopathy due to COXPD1
Parent terms: is a autosomal recessive disease; is a combined oxidative phosphorylation deficiency; is a hepatic encephalopathy
Evidence codes: IAGP association of genotype and phenotype; IEA electronic annotation

Associated genes (1):
- GFM1 (G elongation factor mitochondrial 1): implicated, IAGP | implicated via orthology, IEA based on Gfm1 (Mmu)
